Transcription factor: HOXD9 (homeobox D9)
Species: Homo sapiens
Database: ChEA3 tissue library, brain
Content: genes co-expressed with the factor in samples of this tissue

Co-expressed genes (300):
DSTNP4, SBK3, RAB1C, HOXD11, HOXD10, AC010153.3, RNF103-CHMP3, RP11-399N22.3, RP1-203P18.1, HOXC10, AS3MT, HOXC11, MROH8, TCIRG1, HOXA10, AC011290.5, HOXD13, S100A6, ITGA3, AC009945.4, ITPR3, NIBAN2, FOSL1, S100A16, LGALS1,
EHBP1L1, FXYD5, SLC4A2, RAC2, TAGLN2, NEFMP1, IRAK1, TMPRSS15, WDR86, PKM, TGFB1, KLK15, CAVIN3, RP4-659I19.1, AQP12A, NT5E, IGHV3-38, P4HB, STEAP3, SERPINA6, IGFBP6, PLP2, RP11-713P14.1, FRAT1, CD68,
CAPN2, RP4-539M6.18, PXN, GANAB, GNB2, KRT80, C2orf69P1, S100A10, HOXD12, IGHEP2, OPTC, ADGRE5, COL6A3, AC073621.2, HLA-A, SEC61A1, HGF, ABCB5, MMP2, MOCS1P1, CD70, TRIM25, AHNAK2, GGT8P, PADI3,
ECE1, TRAF7, C1orf94, SQOR, S100A11, SHC1, TBX2, FAM20C, SH2B3, SBNO2, RP13-824C8.2, FOXL1, HLA-C, GPAT3, COL1A2, TMCO4, LRRC59, NT5DC4, EMP1, ACTN4, SH3RF2, CTB-60B18.22, FLNC, MT2A, AKR1C7P,
FLII, RAVER1, ITGA5, PFN1, CGB8, NEFM, LOXL1, MSN, CTSE, LMF2, G6PD, ARHGDIA, PCOLCE, SPOCD1, TPRA1, PIEZO1, TRGV7, COL6A2, CALR, BP-2168N6.1, AREG, TRBV7-3, MYEOV, ASPH, PLEKHN1,
PLEKHG4, HCG4P7, TIMP1, PRRX1, SLC22A3, RP11-443P15.2, MVP, MYO1C, ANXA1, RP11-316K19.3, RARG, TLN1, TUBB4B, KCNN4, ANKRD52, SEMA7A, ITGB3, FURIN, PRKCSH, RPL23AP10, COL5A1, PPIB, MYOF, LOXL2, RHOC,
VEGFA, SMG5, SRPX, VIM, CAV1, AOC2, CD151, PERM1, RP11-21C4.4, RAB1B, HOXA11, LIMK1, ZYX, EBLN2, LGALS3BP, RP11-495P10.9, EIF5A, CNOT12, COL14A1, ECEL1, TGFA, GIPC1, UGT1A8, KRTAP16-1, STC1,
CPT1A, EDNRA, NKX2-8, PAQR9, FLNB, SOD3, RELA, CAVIN1, COL6A1, DDR2, FASTK, ST3GAL1, AKT1, INCA1, CTSL, CHPF2, P4HA2, PPAN-P2RY11, RP11-341D18.2, PLOD1, CTSD, PLAU, TMEM214, EMP3, RRBP1,
GJD3, SND1, SMTN, PAPPA, EIF4G1, KRT79, EIF3B, LAMB3, ZNF76, CD163L1, DLST, ALDH1A3, SSMEM1, ZP1, SPANXA1, SPANXA2, RP11-420K14.3, PLOD3, CAST, GFPT2, CPA6, CMIP, ABCD1, GRN, FKBP10,
RP1-20I3.3, SELENON, LMNB2, TWIST2, COPZ2, PRSS56, SSC5D, RING1, CD109, YKT6, CRYBG1, TMEM158, PMEPA1, SERPINB6, SDR42E1P3, ABCC3, WDR1, BCL9L, XXBAC-BPG246D15.9, CXCL8, CGB7, ADGRF4, AC005363.9, CCL24, CTD-2542C24.9,
RPRM, TBX18, SURF4, SQSTM1, DDX43P3, IL24, SH3BGRL3, CPED1, TOR4A, COL5A2, ARPC1B, INTS1, PKN1, COL7A1, CTC-312O10.2, CD99, FMOD, SLCO1B3, PCNX3, MAFB, TNFRSF12A, FGFRL1, HMCN1, TMEM225, SCML2P1,
SLC7A1, GAPDH, CA9, TICAM1, RP4-799P18.5, CAPG, HSPB1, AKR1C1, HLA-DRB1, ARSI, TPD52L2, RP11-299H22.3, GEM, PDIA3, HMGA1, ANTXRL, TSSK5P, PDIA4, PLOD2, CCRL2, APOBEC3B, C8G, PNLIPRP3, AC005077.14, GPRC5A
